Gene group: Yippee like family (YPEL)
Species: Homo sapiens
Database: HGNC gene groups
Description: References: PMID:15556292.
Identifier: HGNC group 1130

Members (5):
- YPEL1 (yippee like 1)
- YPEL2 (yippee like 2)
- YPEL3 (yippee like 3)
- YPEL4 (yippee like 4)
- YPEL5 (yippee like 5)
